# Pulmonary carcinoid tumor

Organism: Homo sapiens
Source: Human Phenotype Ontology gene annotations

A malignant neuroendocrine tumor of the lung. According to histopathologic criteria (WHO 2004), carcinoids are divided into four groups i.e. typical and atypical carcinoids, large cell neuroendocrine carcinoma and small cell lung carcinoma.

Genes with this phenotype in their diseases (5):
- CDKN1B (cyclin dependent kinase inhibitor 1B): Multiple endocrine neoplasia type 1 (ORPHA:652, very rare); Multiple endocrine neoplasia type 4 (ORPHA:276152, frequent)
- CDKN2B (cyclin dependent kinase inhibitor 2B): Multiple endocrine neoplasia type 1 (ORPHA:652, very rare)
- LMNA (lamin A/C): LMNA-related cardiocutaneous progeria syndrome (ORPHA:363618, very frequent)
- MEN1 (menin 1): Multiple endocrine neoplasia type 1 (ORPHA:652, very rare)
- SDHD (succinate dehydrogenase complex subunit D): Carcinoid syndrome (ORPHA:100093, occasional)

Further genes annotated to more specific terms (1):
- ATRX (ATRX chromatin remodeler)

Identifier: HP:0030445
Synonyms: Lung carcinoid tumor; Lung carcinoid tumour; Pulmonary carcinoid tumour
Parent terms: is a Carcinoid tumor
Child terms with annotated genes: Atypical pulmonary carcinoid tumor (2)
